cargo receptor activity
Saccharomyces cerevisiae S288C, Gene Ontology annotations

Binding specifically to a substance (cargo) to deliver it to a transport vesicle. Cargo receptors span membranes (for instance the plasma membrane or the endoplasmic reticulum membrane), binding simultaneously to cargo molecules and coat adaptors, to efficiently recruit the cargo molecules to nascent vesicles.

Identifier: GO:0038024
Parent terms: is a molecular_function
Child terms with annotated genes: vacuolar sorting signal receptor activity (1); COPII receptor activity (2)
Aspect: molecular function
Evidence codes: IBA biological aspect of ancestor; IDA direct assay; IGI genetic interaction; IMP mutant phenotype; NAS non-traceable author statement

Genes annotated directly (5):
- COS7 (Cos7p): enables, IMP PMID:9560393
- ERV14 (cornichon family protein): enables, IDA PMID:23270647; IMP PMID:23270647; IBA
- ERV15 (Erv15p): enables, IBA
- EXP1 (Exp1p): enables, IGI with SFB3, SEC13 (part of endoplasmic reticulum to Golgi vesicle-mediated transport) PMID:28727280
- PEP8 (retromer subunit PEP8): enables, IDA PMID:28362258

Complexes and other annotated entities (2):
- Peroxisomal PEX7-PEX18 receptor complex: enables, NAS PMID:9864360
- Peroxisomal PEX7-PEX21 receptor complex: enables, NAS PMID:9864360

Further genes annotated to more specific terms (3):
- PEP1 (type I sorting receptor)
- ERV29 (protein ERV29)
- SVP26 (Svp26p)
